Mitochondrial complex I (NDUFA13)
Therapeutic Target Database, clinical trial target

Gene: NDUFA13
Synonyms: NADH-ubiquinone oxidoreductase B16.6 subunit; NADH dehydrogenase [ubiquinone] 1 alpha subcomplex subunit 13; Gene associated with retinoic and interferon-induced mortality 19 protein; Gene associated with retinoic and IFN-induced mortality 19 protein; GRIM19; GRIM-19; Complex I-B16.6; Cell death regulatory protein GRIM-19; CI-B16.6; CGI-39; CDA016
Function: Complex I functions in the transfer of electrons from NADH to the respiratory chain. The immediate electron acceptor for the enzyme is believed to be ubiquinone. Involved in the interferon/all-trans-retinoic acid (IFN/RA) induced cell death. This apoptotic activity is inhibited by interaction with viral IRF1. Prevents the transactivation of STAT3 target genes. May play a role in CARD15-mediated innate mucosal responses and serve to regulate intestinal epithelial cell responses to microbes. Accessory subunit of the mitochondrial membrane respiratory chain NADH dehydrogenase (Complex I), that is believed not to be involved in catalysis.

Drugs by highest clinical status
Phase 3: Flurpiridaz F 18 (inhibitor)
